Transcription factor: ZNF668 (zinc finger protein 668)
Species: Homo sapiens
Database: TransmiR v3, ChIP-seq

Level 1: binding at a predicted promoter (34):
hsa-mir-10392, hsa-mir-10393, hsa-mir-10394, hsa-mir-10396a, hsa-mir-10401, hsa-mir-12136, hsa-mir-1302-10, hsa-mir-1302-2, hsa-mir-1302-3, hsa-mir-3143, hsa-mir-3188, hsa-mir-3190, hsa-mir-33b, hsa-mir-3648-1, hsa-mir-3648-2, hsa-mir-3978, hsa-mir-4745, hsa-mir-4750, hsa-mir-4754, hsa-mir-4773-2, hsa-mir-5087, hsa-mir-5188, hsa-mir-564, hsa-mir-6077, hsa-mir-6501,
hsa-mir-652, hsa-mir-663a, hsa-mir-6724-1, hsa-mir-6724-2, hsa-mir-6724-3, hsa-mir-6777, hsa-mir-6846, hsa-mir-6859-2, hsa-mir-9898

Level 2: binding at a promoter supported by high-throughput data (56):
hsa-mir-1226, hsa-mir-1244-1, hsa-mir-1248, hsa-mir-1278, hsa-mir-1302-11, hsa-mir-130b, hsa-mir-142, hsa-mir-17, hsa-mir-18a, hsa-mir-19a, hsa-mir-19b-1, hsa-mir-20a, hsa-mir-301b, hsa-mir-3064, hsa-mir-30c-1, hsa-mir-30e, hsa-mir-3138, hsa-mir-3153, hsa-mir-3189, hsa-mir-320a, hsa-mir-3651, hsa-mir-3912, hsa-mir-4449, hsa-mir-4459, hsa-mir-4485,
hsa-mir-4639, hsa-mir-4651, hsa-mir-4666a, hsa-mir-4676, hsa-mir-4761, hsa-mir-5047, hsa-mir-548d-1, hsa-mir-554, hsa-mir-5697, hsa-mir-581, hsa-mir-586, hsa-mir-6079, hsa-mir-612, hsa-mir-636, hsa-mir-6514, hsa-mir-6515, hsa-mir-6728, hsa-mir-6732, hsa-mir-6797, hsa-mir-6800, hsa-mir-6807, hsa-mir-6816, hsa-mir-6832, hsa-mir-6835, hsa-mir-6850,
hsa-mir-6859-1, hsa-mir-6859-3, hsa-mir-7111, hsa-mir-7705, hsa-mir-92a-1, hsa-mir-943
